Organism: Homo sapiens
Source: Harmonizome dataset GO Biological Process Annotations 2025
Set type: biological process
Association: gene-biological process associations from curated gene annotations
Measurement: association by literature curation

Genes (21):
CARD9, CD19, CD27, CD70, CD74, CSF2RB, FCER1A, FCER1G, FCGR2B, FCRLB, HLA-G, IGL, IGLL1, IGLL5, IL2RB, IL9R, LOC102723407, LOC102724971, MSH2, SLA2, TLR8

Gene list: B cell mediated immunity
Any process involved with the carrying out of an immune response by a B cell, through, for instance, the production of antibodies or cytokines, or antigen presentation to T cells. (Gene Ontology, GO_0019724)
Link: http://amigo.geneontology.org/amigo/term/GO:0019724
